microRNA set: RTN2
Species: Homo sapiens
Database: miEAA, miRTarBase mature

microRNAs (64):
- hsa-miR-378a-5p
- hsa-miR-431-5p
- hsa-miR-520a-3p
- hsa-miR-302e
- hsa-miR-764
- hsa-miR-4680-5p
- hsa-miR-150-5p
- hsa-miR-125a-5p
- hsa-miR-5006-5p
- hsa-miR-335-5p
- hsa-miR-3934-5p
- hsa-miR-619-5p
- hsa-miR-93-5p
- hsa-miR-20a-5p
- hsa-miR-106b-5p
- hsa-miR-3158-3p
- hsa-miR-6790-3p
- hsa-miR-5089-5p
- hsa-miR-302c-3p
- hsa-miR-519d-3p
- hsa-miR-17-5p
- hsa-miR-106a-5p
- hsa-miR-1306-5p
- hsa-miR-373-3p
- hsa-miR-526b-3p
- hsa-miR-3667-3p
- hsa-miR-6878-3p
- hsa-miR-6807-5p
- hsa-miR-4731-5p
- hsa-miR-302a-3p
- hsa-miR-302d-3p
- hsa-miR-6504-3p
- hsa-miR-7158-3p
- hsa-miR-6506-5p
- hsa-miR-520e-3p
- hsa-miR-4480
- hsa-miR-186-3p
- hsa-miR-640
- hsa-miR-4635
- hsa-miR-5589-5p
- hsa-miR-520c-3p
- hsa-miR-7151-3p
- hsa-miR-212-5p
- hsa-miR-502-5p
- hsa-miR-512-3p
- hsa-miR-4755-3p
- hsa-miR-3136-3p
- hsa-miR-5000-5p
- hsa-miR-6821-3p
- hsa-miR-375-3p
- hsa-miR-20b-5p
- hsa-miR-520d-3p
- hsa-miR-302b-3p
- hsa-miR-520b-3p
- hsa-miR-4438
- hsa-miR-203b-3p
- hsa-miR-6744-3p
- hsa-miR-520h
- hsa-miR-520g-3p
- hsa-miR-7155-3p
- hsa-miR-4757-5p
- hsa-miR-372-3p
- hsa-miR-3189-3p
- hsa-miR-125a-3p
